Organism: Caenorhabditis elegans
Source: WormEnrichr library GO Biological Process AutoRIF
Set type: genes linked to the term through PubMed papers that mention both

Genes (26):
tpxl-1, rsa-1, rsa-2, F46C5.9, par-3, gpa-16, unc-84, hal-3, zyg-12, lem-2, tac-1, tank-1, klp-7, cdk-1, zyg-9, paa-1, sun-1, lmn-1, ccep-290, dyn-1, goa-1, let-99, emr-1, air-1, anc-1,
unc-83

Set: regulation of protein localization to centrosome (GO:1904779)
